Organism: Xenopus tropicalis
Source: Alliance of Genome Resources disease annotations
Evidence codes: IEA electronic annotation

Associated genes (1):
- nfs1 (NFS1 cysteine desulfurase): implicated via orthology, IEA based on NFS1 (Hsa)

Disease: combined oxidative phosphorylation deficiency 52
A combined oxidative phosphorylation deficiency characterized by infantile onset, lactic acidemia, hypotonia, respiratory chain complex II and III deficiency, and multisystem organ failure that has material basis in homozygous mutation in the NFS1 gene on chromosome 20q11.
Identifier: DOID:0070425
Synonyms: COXPD52; NFS1-RELATED CONDITION
Parent terms: is a autosomal recessive disease; is a combined oxidative phosphorylation deficiency
